Organism: Homo sapiens
Source: Harmonizome dataset HMDB Metabolites of Enzymes
Set type: metabolite
Association: protein-metabolite associations by manual literature curation
Measurement: association by literature curation

Genes (34):
- LIPE (lipase E, hormone sensitive type)
- LPL (lipoprotein lipase)
- CD36 (CD36 molecule (CD36 blood group))
- CEL (carboxyl ester lipase)
- CPT2 (carnitine palmitoyltransferase 2)
- APOC3 (apolipoprotein C3)
- LIPA (lipase A, lysosomal acid type)
- LIPF (lipase F, gastric type)
- APOA4 (apolipoprotein A4)
- PNPLA4 (patatin like domain 4, phospholipase and triacylglycerol lipase)
- PNLIP (pancreatic lipase)
- DGAT2 (diacylglycerol O-acyltransferase 2)
- CES1 (carboxylesterase 1)
- APOE (apolipoprotein E)
- CPT1B (carnitine palmitoyltransferase 1B)
- APOB (apolipoprotein B)
- MTTP (microsomal triglyceride transfer protein)
- DGAT1 (diacylglycerol O-acyltransferase 1)
- PNLIPRP2 (pancreatic lipase related protein 2 (gene/pseudogene))
- PNPLA3 (patatin like domain 3, 1-acylglycerol-3-phosphate O-acyltransferase)
- MOGAT2 (monoacylglycerol O-acyltransferase 2)
- PLB1 (phospholipase B1)
- MOGAT3 (monoacylglycerol O-acyltransferase 3)
- APOA1 (apolipoprotein A1)
- CPT1A (carnitine palmitoyltransferase 1A)
- LIPC (lipase C, hepatic type)
- APOA5 (apolipoprotein A5)
- CETP (cholesteryl ester transfer protein)
- P4HB (prolyl 4-hydroxylase subunit beta)
- PNLIPRP1 (pancreatic lipase related protein 1)
- MGLL (monoglyceride lipase)
- SLC27A1 (solute carrier family 27 member 1)
- LIPG (lipase G, endothelial type)
- MOGAT1 (monoacylglycerol O-acyltransferase 1)

Set: TG(22:2(13Z,16Z)/22:0/20:4(8Z,11Z,14Z,17Z))
Link: http://www.hmdb.ca/metabolites/HMDB54396
